Organism: Homo sapiens
Source: MSigDB 2026.2.Hs, Human Phenotype Ontology

Members (10):
APC, ATRX, CDKN1B, CDKN2B, IFNG, LMNA, MEN1, SDHD, TSC1, TSC2

Gene set: HP_CARCINOID_TUMOR
Carcinoid tumor. A tumor formed from the endocrine (argentaffin) cells of the mucosal lining of a variety of organs including the stomach and intestine. These cells are from neuroectodermal origin. [https://orcid.org/0009-0006-4530-3154]
Exact source: HP:0100570
